positive regulation of cell size (GO:0045793)
Caenorhabditis elegans, WormEnrichr library GO Biological Process AutoRIF Predicted zscore

Set type: genes predicted for the term from their co-expression with genes already linked to it

Genes (200):
acy-1, aex-3, apl-1, ark-1, arrd-17, asd-2, avr-14, bam-2, bcl-11, C11E4.6, C29H12.6, C34B4.4, C35E7.2, C35E7.4, C44C10.9, C46H11.10, ccb-1, cdgs-1, cdk-14, clip-1, cmd-1, cnb-1, crtc-1, csnk-1, daf-16,
dat-1, dhhc-14, dkf-2, dlk-1, dmd-6, dmd-7, dmsr-7, dod-6, dsh-1, dyc-1, dyn-1, E01G6.2, eat-16, egl-30, egl-9, ehs-1, F07C6.4, F07H5.4, F13B6.3, F13C5.5, F13E6.2, F14B8.6, F16F9.1, F26F12.3, F28C1.3,
F31E3.2, F35A5.1, F47G9.4, F49E2.5, F53A10.2, F54E4.3, F57A8.1, fkh-9, flp-16, fos-1, frm-3, frm-7, gar-3, gei-15, goa-1, gpb-1, grk-1, hda-4, hlh-30, hot-1, hot-4, hsp-12.2, ifbp-1, inx-1, inx-6,
ipp-5, ippk-1, ist-1, jph-1, K09F5.6, K10C3.4, K10G9.2, kin-2, kin-29, kin-36, klf-3, klu-1, kola-1, lap-2, lec-2, let-756, lin-23, lin-3, lst-2, M02E1.1, math-41, max-2, mec-2, mig-22, miz-1,
mlc-3, mmad-1, mpk-1, mvk-1, myo-6, nac-3, nanp-1, nep-26, nhr-1, nhr-19, nlf-1, nlp-53, nssp-63, nssp-83, pac-1, pdzd-8, pitp-1, pkc-1, plpp-1.1, plst-1, pph-1, ppk-2, pptr-1, pqn-18, pqn-62,
ptb-1, ptp-4A2, ptr-5, R04E5.8, R06A10.4, rab-11.1, rab-5, ras-1, rcan-1, rei-2, rfip-1, rga-5, rgs-1, rgs-6, ric-3, ric-7, rpl-18A, rsbp-1, sad-1, saeg-1, scpl-1, sem-4, smp-1, snf-11, snt-1,
snt-4, soc-2, soc-3, sol-1, sup-1, T03G6.3, T05C1.1, T06F4.1, T10B10.4, T12A7.2, T13H5.1, T14B1.1, T19C3.4, T23F2.3, T24B8.4, tag-343, tex-2, tmem-184, tni-4, tnt-3, tnt-4, tsp-15, twk-12, twk-18, unc-1,
unc-103, unc-15, unc-17, unc-43, unc-47, unc-57, unc-76, unc-9, unc-94, unc-96, vha-13, vha-8, W05F2.4, W05H12.1, W06H8.6, Y34B4A.4, Y54F10AR.1, Y54G2A.11, Y54G2A.26, Y59C2A.1, Y97E10AR.1, Y97E10C.1, zfp-1, ZK1128.7, ZK622.4
